LINC00968
Homo sapiens, Enrichr library lncHUB lncRNA Co-Expression

Set type: genes whose expression correlates most with the named gene across public RNA-seq samples
Resource: https://amp.pharm.mssm.edu/lnchub/

Genes (100):
ABCA9, ECM2, EHD2, CAV1, C5AR1, VSIG4, DCN, CDH5, SLC19A3, SVEP1, GPIHBP1, TBX4, CLEC3B, LMCD1, PALMD, SEMA3G, NEK7, CIDEC, DOK2, ADAMTS5, CLMP, CD36, ADPRH, C1orf162, GRK5,
TNXB, EPAS1, COL6A6, ALOX5AP, GIMAP8, FBN1, GPR146, MYZAP, LYVE1, LPL, NCF2, ABCA8, TRARG1, STX11, ACVRL1, PRKAR2B, CD300LG, SYNE3, SFTPC, RECK, FSTL1, FCN3, EBF1, RTKN2, CASS4,
NLRC4, AOC3, CAVIN1, VEGFD, MEDAG, HSPA12B, MCEMP1, LIPE, CAVIN2, SFTPD, MARCO, TEK, DPT, PECAM1, PALM2AKAP2, MRC1, SFTPA1, SYT15, PTX3, GPD1, LAMP3, EMILIN2, PODN, LEP, ADIPOQ,
TGFBR2, PLIN4, CFD, CD248, MSR1, JDP2, CD300C, PCOLCE2, CHRDL1, DDR2, GIMAP6, PLIN1, GIMAP1, ADGRD1, MS4A4A, PLAC9, CD93, SFTPA2, MMD, AGER, DLC1, AQP7, TGFBR3, FMO2, VGLL3
